Organism: Rattus norvegicus
Source: Gene Ontology annotations
Aspect: biological process
Evidence codes: IEA electronic annotation; ISO sequence orthology

Genes annotated directly (4):
- Ubqln1 (ubiquilin 1): involved in, ISO
- F2rl1 (F2R like trypsin receptor 1): involved in, IEA; ISO
- Rnf170 (ring finger protein 170): involved in, ISO
- Tnfaip3 (TNF alpha induced protein 3): involved in, IEA; ISO

GO term: negative regulation of toll-like receptor 3 signaling pathway
Any process that stops, prevents, or reduces the frequency, rate, or extent of toll-like receptor 3 signaling pathway.
Identifier: GO:0034140
Synonyms: negative regulation of TLR3 signaling pathway; negative regulation of toll-like receptor 3 signalling pathway
Parent terms: is a regulation of toll-like receptor 3 signaling pathway; is a negative regulation of cytoplasmic pattern recognition receptor signaling pathway
Regulates: negatively regulates toll-like receptor 3 signaling pathway
